Organism: Danio rerio
Source: ZFIN single-gene phenotypes, by affected structure or process
Aspect: biological process

Genes whose perturbation gives this phenotype (2):
- synpo2la (synaptopodin 2-like a): (disrupted) WT + MO1-synpo2la ZDB-PUB-100317-14
- synpo2lb (synaptopodin 2-like b): (disrupted) WT + MO1-synpo2lb ZDB-PUB-100317-14

Further genes annotated to more specific terms (46):
kcnh6a, col22a1, ache, rbfox2, flii, cacna1c, unm_ta222b, tre, ogg1, rbfox1l, atp2a1, chata, glrbb, tpm4a, dmd, gabra1, chrna1, ddx27, ryr1b, cdk9, rapsn, mylpfa, gja2, glra1, dbt,
exp, slc1a2b, strip2, chrnd, cand1, bag3, fbxl22, way, gja3, pkd2, vcp, her, kgp, roc, prrx1a, washc4, neb, neurl1aa, plod3, ik, mybpc1

Phenotype: striated muscle contraction
A process in which force is generated within striated muscle tissue, resulting in the shortening of the muscle. Force generation involves a chemo-mechanical energy conversion step that is carried out by the actin/myosin complex activity, which generates force through ATP hydrolysis. Striated muscle is a type of muscle in which the repeating units (sarcomeres) of the contractile myofibrils are arranged in registry throughout the cell, resulting in transverse or oblique striations observable at the level of the light microscope.
Identifier: GO:0006941
Synonyms: sarcomeric muscle contraction
Parent terms: is a muscle contraction
Child terms with annotated genes: skeletal muscle contraction (31); cardiac muscle contraction (16)
